Disease: immunodeficiency 21
Species: Xenopus tropicalis
Database: Alliance of Genome Resources disease annotations
Description: A primary immunodeficiency disease characterized by profoundly decreased or absent monocytes, B lymphocytes, natural killer (NK) lymphocytes, and circulating and tissue dendritic cells with normal or nearly normal T cell numbers that has material basis in heterozygous mutation in the GATA2 gene on chromosome 3q21.3.
Identifier: DOID:0111947
Synonyms: COMBINED IMMUNODEFICIENCY WITH SUSCEPTIBILITY TO MYCOBACTERIAL, VIRAL, AND FUNGAL INFECTIONS; DCML; dendritic cell, monocyte, B and NK lymphoid deficiency; DENDRITIC CELL, MONOCYTE, B LYMPHOCYTE, AND NATURAL KILLER LYMPHOCYTE DEFICIENCY; GATA2 deficiency; IMD21
Parent terms: is a autosomal dominant disease; is a primary immunodeficiency disease
Evidence codes: IEA electronic annotation

Associated genes (1):
- gata2 (GATA binding protein 2): marker via orthology, IEA based on GATA2 (Hsa) | implicated via orthology, IEA based on GATA2 (Hsa)
